microRNA set: positive regulation of transforming growth factor beta production (GO:0071636)
Species: Mus musculus
Database: miEAA, GO Annotations indirect mature

microRNAs (23):
- mmu-let-7b-5p
- mmu-let-7e-5p
- mmu-miR-101a-3p
- mmu-miR-105
- mmu-miR-1251-5p
- mmu-miR-150-5p
- mmu-miR-155-5p
- mmu-miR-185-5p
- mmu-miR-1927
- mmu-miR-26b-5p
- mmu-miR-290a-3p
- mmu-miR-292a-3p
- mmu-miR-324-3p
- mmu-miR-344f-3p
- mmu-miR-3473a
- mmu-miR-466h-5p
- mmu-miR-466j
- mmu-miR-466m-5p
- mmu-miR-466n-5p
- mmu-miR-467a-5p
- mmu-miR-669m-5p
- mmu-miR-881-3p
- mmu-miR-882
